Cri du chat syndrome
Homo sapiens, Enrichr library Rare Diseases AutoRIF Gene Lists

Set type: genes associated with a disease
Resource: https://amp.pharm.mssm.edu/geneshot/

Genes (86):
- ADAMTS12 (ADAM metallopeptidase with thrombospondin type 1 motif 12)
- ASXL1 (ASXL transcriptional regulator 1)
- C3 (complement C3)
- CCS (copper chaperone for superoxide dismutase)
- CD4 (CD4 molecule)
- CD74 (CD74 molecule)
- CDH12 (cadherin 12)
- CDH2 (cadherin 2)
- CDH6 (cadherin 6)
- CDKN2A (cyclin dependent kinase inhibitor 2A)
- CHAT (choline O-acetyltransferase)
- CHL1 (cell adhesion molecule L1 like)
- CNTN4 (contactin 4)
- CTNND2 (catenin delta 2)
- CUX1 (cut like homeobox 1)
- DLG4 (discs large MAGUK scaffold protein 4)
- DNAH5 (dynein axonemal heavy chain 5)
- DNMT3A (DNA methyltransferase 3 alpha)
- DOCK10 (dedicator of cytokinesis 10)
- EGR1 (early growth response 1)
- ETV6 (ETS variant transcription factor 6)
- FAS (Fas cell surface death receptor)
- FES (FES proto-oncogene, tyrosine kinase)
- FGFR4 (fibroblast growth factor receptor 4)
- GAL (galanin and GMAP prepropeptide)
- GOLPH3 (golgi phosphoprotein 3)
- GSK3B (glycogen synthase kinase 3 beta)
- HP (haptoglobin)
- ICE1 (interactor of little elongation complex ELL subunit 1)
- IK (IK cytokine)
- INHA (inhibin subunit alpha)
- INS (insulin)
- IQSEC3 (IQ motif and Sec7 domain ArfGEF 3)
- IVD (isovaleryl-CoA dehydrogenase)
- JAK2 (Janus kinase 2)
- MARCO (macrophage receptor with collagenous structure)
- MEF2C (myocyte enhancer factor 2C)
- MN1 (MN1 proto-oncogene, transcriptional regulator)
- MOS (MOS proto-oncogene, serine/threonine kinase)
- MSX2 (msh homeobox 2)
- MTMR12 (myotubularin related protein 12)
- NKX2-5 (NK2 homeobox 5)
- NOP2 (NOP2 nucleolar protein)
- NPR3 (natriuretic peptide receptor 3)
- NRAS (NRAS proto-oncogene, GTPase)
- NSD1 (nuclear receptor binding SET domain protein 1)
- PALM (paralemmin)
- PAX3 (paired box 3)
- PDF (peptide deformylase, mitochondrial)
- PGD (phosphogluconate dehydrogenase)
- PLEKHG4B (pleckstrin homology and RhoGEF domain containing G4B)
- POLE (DNA polymerase epsilon, catalytic subunit)
- POR (cytochrome p450 oxidoreductase)
- PSD (pleckstrin and Sec7 domain containing)
- PTER (phosphotriesterase related)
- PTGER3 (prostaglandin E receptor 3)
- RARS1 (arginyl-tRNA synthetase 1)
- RHO (rhodopsin)
- RPS14 (ribosomal protein S14)
- RUNX1 (RUNX family transcription factor 1)
- SALL4 (spalt like transcription factor 4)
- SCD (stearoyl-CoA desaturase)
- SDK1 (sidekick cell adhesion molecule 1)
- SEM1 (SEM1 26S proteasome subunit)
- SEMA3F (semaphorin 3F)
- SEMA5A (semaphorin 5A)
- SF3B1 (splicing factor 3b subunit 1)
- SKI (SKI proto-oncogene)
- SMS (spermine synthase)
- SPINK5 (serine peptidase inhibitor Kazal type 5)
- SRD5A1 (steroid 5 alpha-reductase 1)
- SRD5A2 (steroid 5 alpha-reductase 2)
- SRL (sarcalumenin)
- SRSF2 (serine and arginine rich splicing factor 2)
- STS (steroid sulfatase)
- SUB1 (SUB1 regulator of transcription)
- TBX5 (T-box transcription factor 5)
- TERT (telomerase reverse transcriptase)
- TET2 (tet methylcytosine dioxygenase 2)
- TP53 (tumor protein p53)
- TPPP (tubulin polymerization promoting protein)
- TYR (tyrosinase)
- U2AF1 (U2 small nuclear RNA auxiliary factor 1)
- UBC (ubiquitin C)
- ZFR (zinc finger RNA binding protein)
- ZRSR2 (zinc finger CCCH-type, RNA binding motif and serine/arginine rich 2)
